melanosome transport
Sus scrofa, Gene Ontology annotations

The directed movement of melanosomes into, out of or within a cell, or between cells, by means of some agent such as a transporter or pore.

Identifier: GO:0032402
Parent terms: is a melanosome localization; is a establishment of melanosome localization; is a pigment granule transport
Aspect: biological process
Evidence codes: IBA biological aspect of ancestor; IEA electronic annotation; ISS sequence or structural similarity

Genes annotated directly (5):
- BLOC1S3 (biogenesis of lysosomal organelles complex 1 subunit 3): involved in, ISS
- BLOC1S5 (biogenesis of lysosomal organelles complex 1 subunit 5): involved in, ISS
- MREG (melanoregulin): involved in, IEA
- RAB11A (RAB11A, member RAS oncogene family): involved in, ISS; IBA; IEA
- RAB17 (RAB17, member RAS oncogene family): involved in, IEA
